# JAK1 (Janus kinase 1)

Organism: Homo sapiens
Source: PTMsigDB
Category: kinase substrate sites curated by PhosphoSitePlus

Substrates and sites (8):
- SNX8 (sorting nexin 8): Y126; Y95
- CD274 (CD274 molecule): Y112
- EIF2AK3 (eukaryotic translation initiation factor 2 alpha kinase 3): Y585; Y619
- MAP3K5 (mitogen-activated protein kinase kinase kinase 5): Y718
- STAT1 (signal transducer and activator of transcription 1): Y701
- SIRT1 (sirtuin 1): Y280; Y301
- STAT5A (signal transducer and activator of transcription 5A): Y694
- P68431: Y41
